# PMC8017594-LSA-2019-00332 Table S3 Table 14.xls-kalirin-GEF1- RAC1-inh DEGs-kalirin-GEF1 Inhibitor 1 ITX3 10 uM KALRN

Organism: Homo sapiens
Source: Enrichr library Rummagene kinases
Set type: gene sets mined from supplementary tables of open-access papers
Resource: https://rummagene.com/

Genes (729):
ABCF1, ABHD17B, ABITRAM, ACAA2, ACAT1, ACLY, ACSL1, ACTG1, ACTR3B, ACTR8, ADAM32, ADAMTS12, ADAT1, ADPGK, AFG1L, AGO2, AK2, AK9, AKIRIN2, AKR1A1, ALDH1B1, ALDH6A1, ALKBH1, ANAPC11, ANKRD13C,
ANKS1A, ANKUB1, ANP32B, ANXA2, ANXA2P2, APAF1, APEX1, APMAP, APOO, APRT, AREL1, ARHGAP20, ARHGAP29, ARHGAP5, ARHGEF28, ARHGEF6, ARID4A, ARIH2, ARPC4, ARRDC1, ASB8, ASTE1, ATAD3A, ATAD3B, ATAD3C,
ATAD5, ATF7, ATG10, ATL1, ATMIN, ATP5F1A, ATP5F1B, ATP5PB, ATP6V0E1, ATP8B2, AUP1, B3GALT1, B4GALT5, BACH1, BAG1, BAZ2B, BCDIN3D, BCL2, BCL2L13, BCS1L, BLTP2, BOLA3, BORCS6, BRAF, BRD10,
BRK1, BTBD2, BTF3L4, BTG1, BUD23, BUD31, C1QBP, C2CD3, C2CD5, CACHD1, CACNA1H, CACNA2D1, CAMK4, CCDC186, CCNI, CCNYL1, CCNYL2, CCNYL3, CCSER2, CDC25C, CDC42SE2, CDC6, CDC73, CDCA7L, CDH2,
CDS1, CELSR1, CEP112, CEP126, CHCHD3, CHCHD4, CHD2, CHEK2, CHGA, CHMP7, CIAO1, CIPC, CKAP5, CLCC1, CLHC1, CNTROB, COBLL1, COG2, COL19A1, COL25A1, COL27A1, COLGALT1, COMMD9, COPS7A, COQ9,
COX10, COX6A1, COX7A2, COX7A2P2, COX7B, CPLX2, CPT1A, CPT2, CRCP, CREB1, CRKL, CRYBA1, CSRNP2, CSTF2T, CYB5R5, CYLD, CYREN, DACT1, DAZAP1, DBI, DDA1, DDHD2, DDX46, DDX55, DEDD,
DENND11, DENND4A, DENND5A, DGCR6, DGCR6L, DHCR24, DHX35, DIP2C, DIS3L, DKC1, DNAJA3, DOCK5, DOCK7, DPH5, DPH7, DRC8, DRG1, DST, DUSP22, DYNLT1, E2F4, EAPP, EARS2, ECPAS, EEA1,
EEF1A1, EEF1A1P5, EEIG2, EFCAB3, EID2B, EIF1AD, EIF3I, EIF4A3, EIF4H, EIF5B, ELAC2, ELK4, EMC4, EMP2, ENDOD1, ENO1, ENO3, ENTPD7, EPDR1, EPHA3, ERG28, ERGIC1, ERLIN1, ERLIN2, ERMARD,
ERMP1, ESYT2, ESYT3, ETFA, ETV1, EXO5, EXOC6, EXT1, FAHD2A, FAHD2B, FAM117B, FAM185A, FAM219B, FAM53C, FANCG, FASTKD4, FASTKD5, FBN2, FGD6, FGF12, FH, FHL1, FNDC3A, FUNDC2, FUT8,
FXR2, FZD5, GALNT11, GAN, GART, GBP1, GBP2, GBP3, GDE1, GEMIN5, GINM1, GINS2, GIT2, GLA, GLE1, GLUD1, GLUD2, GMPPA, GNA12, GNA13, GNL3, GNPDA1, GPI, GSR, GUCD1,
HADH, HARS2, HASPIN, HDLBP, HEATR5B, HEBP1, HECA, HERC1, HILPDA, HK2, HMBOX1, HMGCL, HNF4G, HNRNPH3, HOXD8, HPS4, HRC, HSD17B7, HSP90AB1, HSP90AB3P, HSPA8, HYCC2, HYLS1, IAH1, IDH2,
IDS, IFFO2, IFNAR1, IFT52, IFTAP, IGFBP5, IGIP, ILF2, IMP3, IMPG1, INO80D, IRAK1BP1, IRAK4, IRF2BP2, IRS2, IRX5, ITM2B, IVD, IWS1, JADE1, JAZF1, JMJD6, JTB, KARS1, KAT2B,
KCND3, KCNQ5, KCTD2, KDM3B, KIAA0408, KIAA1191, KIF20A, KIF22, KIF3A, KIF6, KLHDC10, KLHL7, KPNA4, KPNA6, KRABD5, LAMTOR5, LARP4, LARS2, LCMT2, LDAH, LEF1, LEPROT, LGR4, LHFPL3, LMAN2L,
LPCAT1, LPL, LRRC37A, LRRC37A2, LRRC37A3, LRRC37B, LRRC7, LRRC8B, LSAMP, LYSMD1, LYSMD3, M6PR, MAGED2, MAP2K3, MAP4K3, MARF1, MARK3, MARS2, MCFD2, MCUB, MDN1, MED12L, MED14, MED27, MED7,
MEIS1, MEMO1, METTL17, MFNG, MGAT4C, MGMT, MICAL3, MMUT, MOSMO, MPDU1, MPDZ, MPPED2, MRM3, MRPL43, MRPL54, MRPL58, MRPL9, MRPS15, MRPS18C, MRPS21, MRPS23, MTA1, MTA2, MTARC1, MTFMT,
MTIF3, MTOR, MYBL1, MYL12A, MYL12B, MYO5A, MYO6, NAF1, NCOA3, NCOA4, NDUFA2, NDUFB8, NDUFS3, NDUFV2, NELL2, NEUROD1, NEXN, NFKB1, NFXL1, NGDN, NHLRC3, NIF3L1, NIP7, NME6, NMNAT1,
NNT, NOA1, NOMO1, NOMO2, NOMO3, NONO, NOP14, NOP56, NOP9, NPHP1, NRBP1, NRG4, NSUN2, NSUN3, NT5C2, NTHL1, NUB1, NUBPL, NUP205, NUP62, NUP88, NUTF2, NXPE3, OPN3, OPRK1,
ORC1, ORMDL2, OS9, OSBPL6, PA2G4, PAQR5, PARK7, PCBP1, PCDHAC2, PCDHB14, PCGF1, PCID2, PCYT1A, PDCD7, PEX11A, PEX6, PFDN5, PFKM, PGGT1B, PGM2L1, PHF20, PHOX2B, PIP4K2B, PIP5K1A, PITRM1,
PLA2G12A, PLCH1, PLCH2, PMS2, PNPLA8, PNPO, POLD2, POLE, POLH, POLR1A, POLR1E, POLR2J, POLR2J2, POLR2J3, POLR3K, POMT2, POP1, PPHLN1, PPIA, PPIB, PPIF, PPM1A, PPM1F, PPM1G, PPOX,
PPTC7, PRAG1, PRDX1, PRDX3, PRKAA2, PROX1, PRPF4, PRPS1, PRR7, PRXL2A, PSENEN, PSMA7, PSMB4, PSME1, PSME3, PTAR1, PTBP1, PTDSS1, PTEN, PTPRD, PURA, PWP2, PYROXD1, QTMAN, RAB42,
RAB7A, RAB9A, RACGAP1, RAD21, RAD50, RAF1, RALGAPB, RAP1A, RBL1, RBM7, RCC1L, RCCD1, RETREG3, RETSAT, REV1, REXO2, RGS20, RHOU, RIOK3, RNASEH1, RNF25, RNFT2, RNH1, RORA, RPA1,
RPL13, RPL14, RPL17, RPL23, RPL26, RPL26L1, RPL27A, RPL30, RPL31, RPL35A, RPL39, RPL7L1, RPS14, RPS15A, RPS26, RPS26P11, RPS27, RPS4X, RPS7, RPSA, RPSA2, RRAS2, RSAD1, RSF1, RTCB,
RUNDC1, RUSC1, RUVBL1, RWDD2B, SATB1, SCAMP4, SCD, SCUBE1, SDHB, SEC11C, SEC23B, SEC24C, SEC61A1, SEC61G, SEC63, SEL1L, SELENOK, SEMA7A, SENP2, SERTAD2, SESN3, SETMAR, SGCE, SH3BP4, SHTN1,
SIAH1, SKIC8, SLAIN2, SLC16A4, SLC25A4, SLC2A4, SLC35A3, SLC35B1, SLC36A1, SLC5A6, SLC7A6, SLX4IP, SMU1, SNF8, SNRPA1, SNRPC, SNRPD3, SPC24, SPDYA, SPRYD7, SPSB1, SSH1, SSR1, ST6GALNAC5, STAT2,
STK25, STMP1, STXBP5, STXBP5L, SULT1C2, SUSD1, SVIP, SYNE2, SYNJ1, SYT14, TADA2B, TAP2, TAPT1, TAS2R19, TAS2R20, TAS2R30, TAS2R31, TAS2R33, TAS2R36, TAS2R43, TAS2R45, TAS2R46, TAS2R50, TBC1D20, TBCEL,
TBL2, TCF3, TCTN3, TEX9, TFB1M, TFIP11, TIMM50, TIPE1, TLK1, TLN2, TMBIM6, TMEM106B, TMEM107, TMEM50A, TMPRSS11D, TMUB2, TMX2, TNKS, TOE1, TOMM20, TOMM22, TOMM7, TP53BP2, TPGS2, TRA2A,
TRAK1, TRAPPC2, TRDMT1, TRIM25, TRIM8, TRO, TSFM, TSR1, TTBK2, TTC9C, TTI1, TUBA1A, TUBB, UBE2B, UBE2C, UBE4B, UBL5, UFC1, UFD1, UFSP2, UNC13A, UNC80, UQCRC2, UQCRQ, URB2,
USP21, USP3, USP53, UTP6, VASH2, VCP, WASL, WDR17, WDR18, WDR5, WDR73, WDR76, WDR83, WEE1, WSB1, WSB2, WWC1, XPC, XRCC6, YJU2B, YPEL5, ZBED3, ZBTB39, ZC3H6, ZC3H7A,
ZCCHC17, ZFP36L1, ZFTA, ZIC3, ZNF202, ZNF25, ZNF250, ZNF251, ZNF318, ZNF32, ZNF395, ZNF445, ZNF45, ZNF516, ZNF557, ZNF558, ZNF652, ZNF746, ZNF780A, ZNF780B, ZNF880, ZNG1A, ZNG1B, ZNG1C, ZNG1E,
ZNG1F, ZRANB3, ZSCAN25, ZWINT

Study: PMC8017594
